# absent adrenal chromaffin cells

Organism: Mus musculus
Source: Mouse Genome Informatics, Mammalian Phenotype annotations of single-gene genotypes

absence of the neuroendocrine cells of the medulla of the adrenal gland that are innervated by the splanchnic nerve and that are responsible for epinephrine and norepinephrine secretion

Genes whose perturbation gives this phenotype (1):
- Cyp11a1 (cytochrome P450, family 11, subfamily a, polypeptide 1): Cyp11a1<tm1.1Bcc>/Cyp11a1<tm1.1Bcc> PMID:22962254

Identifier: MP:0008505
Synonyms: absent phaeochromocyte
Parent terms: is a abnormal adrenal chromaffin cell morphology
